Favorable prognostic genes in Kidney Renal Clear Cell Carcinoma (validation) (part 2 of 3)
Homo sapiens, Human Protein Atlas

Genes, continued:
- MGA: (validated, p 3.11e-5)
- ZDHHC15: (potential, p 2.50e-6)
- ADGRF5 (adhesion G protein-coupled receptor F5): (validated, p 2.41e-4)
- STPG3: (potential, p 7.26e-4)
- LRRC51: (validated, p 6.81e-4)
- ZBED11: (potential, p 5.93e-5)
- CDS2: (validated, p 3.17e-4)
- AGMAT: (validated, p 8.06e-5)
- VEZF1: (validated, p 7.10e-4)
- CTNNB1: (validated, p 1.81e-5)
- CLPX: (validated, p 5.57e-5)
- ZNF701 (zinc finger protein 701): (validated, p 9.92e-4)
- KIDINS220: (validated, p 4.04e-4)
- IKZF5: (validated, p 8.42e-4)
- FBLN2: (validated, p 9.74e-6)
- RMND5A: (validated, p 2.82e-4)
- MYO18A: (validated, p 1.70e-4)
- ZNF844: (validated, p 2.54e-4)
- ADGRG1: (validated, p 2.65e-5)
- ARID4A (AT-rich interaction domain 4A): (validated, p 6.86e-5)
- THSD7A: (validated, p 2.30e-4)
- CYP26B1: (potential, p 9.73e-5)
- ZNF821 (zinc finger protein 821): (validated, p 1.95e-5)
- CCNG2: (validated, p 7.27e-6)
- TSPAN7 (tetraspanin 7): (validated, p 3.98e-6)
- MCC: (validated, p 7.37e-4)
- NIPBL (NIPBL cohesin loading factor): (validated, p 1.67e-4)
- KBTBD7: (validated, p 9.34e-4)
- FAXDC2: (validated, p 1.58e-5)
- PARD3B: (validated, p 2.29e-4)
- CDS1: (validated, p 9.62e-4)
- MRPL44: (validated, p 5.40e-4)
- LNX2 (ligand of numb-protein X 2): (validated, p 4.50e-4)
- CNBP: (validated, p 4.94e-4)
- EEF1A1: (validated, p 6.73e-4)
- SMAD6: (validated, p 4.41e-4)
- XRCC5 (X-ray repair cross complementing 5): (validated, p 3.64e-4)
- IDH3A: (validated, p 4.52e-4)
- STK24: (validated, p 8.99e-8)
- TRIM2: (validated, p 1.86e-4)
- PCDHGB5: (validated, p 3.13e-4)
- ACADSB: (validated, p 9.15e-5)
- TNIP1: (validated, p 9.97e-4)
- ARFIP1: (validated, p 8.37e-4)
- CEP68 (centrosomal protein 68): (validated, p 2.28e-4)
- NBPF12: (potential, p 9.11e-4)
- MAP2K5: (validated, p 2.52e-5)
- CLEC1A: (validated, p 1.20e-4)
- SPTBN1: (validated, p 1.39e-5)
- TNS1: (validated, p 3.31e-5)
- ATXN7L1: (validated, p 2.15e-4)
- CDH5: (validated, p 9.91e-4)
- CACFD1: (validated, p 9.89e-4)
- NFIA: (validated, p 1.11e-6)
- ZNF564: (validated, p 1.45e-4)
- ELP3: (validated, p 9.17e-6)
- P2RY8: (validated, p 9.81e-5)
- CFAP53: (potential, p 3.22e-4)
- TMEM94 (transmembrane protein 94): (validated, p 5.99e-4)
- ING3: (validated, p 1.35e-4)
- ABLIM1: (validated, p 6.21e-6)
- ZNF773: (validated, p 2.61e-5)
- RPS6KA5: (validated, p 2.93e-5)
- PIK3C2A: (validated, p 5.71e-4)
- ENSG00000284057: (validated, p 5.36e-5)
- RNF183: (validated, p 5.38e-5)
- STARD13: (validated, p 2.70e-5)
- RNF19A: (potential, p 6.25e-4)
- SMTNL2: (validated, p 1.41e-6)
- SASH1: (validated, p 1.26e-5)
- BPHL: (validated, p 5.14e-4)
- ADCY1: (validated, p 4.71e-4)
- NIPSNAP3B: (potential, p 7.93e-4)
- ZNHIT6: (potential, p 3.37e-4)
- ZSCAN2: (validated, p 1.81e-4)
- ITFG2: (potential, p 1.08e-4)
- HBP1: (validated, p 1.86e-6)
- FAM162B: (potential, p 6.20e-5)
- RAVER2: (validated, p 2.53e-4)
- CDK8: (validated, p 3.86e-4)
- BAG1 (BAG cochaperone 1): (validated, p 4.44e-6)
- LRATD2 (LRAT domain containing 2): (validated, p 8.35e-5)
- UQCRB: (validated, p 8.28e-5)
- SCAI: (potential, p 2.99e-4)
- KCNK5: (validated, p 1.63e-10)
- DLL1: (validated, p 4.98e-4)
- JAG2: (validated, p 5.37e-4)
- PCM1: (validated, p 1.77e-4)
- APOM: (validated, p 1.67e-6)
- APTX: (validated, p 9.97e-4)
- BEX5: (validated, p 3.59e-4)
- RNF227: (potential, p 1.87e-4)
- IL3RA: (validated, p 2.52e-4)
- MAN2C1: (potential, p 1.31e-4)
- ATP9B (ATPase phospholipid transporting 9B): (potential, p 9.74e-4)
- VPS53: (potential, p 1.33e-4)
- HIP1R (huntingtin interacting protein 1 related): (validated, p 9.52e-4)
- MED21: (validated, p 1.62e-4)
- METTL16: (validated, p 8.24e-7)
- SLC6A19: (validated, p 2.51e-7)
- N4BP2L2: (validated, p 4.99e-4)
- HNRNPH3: (validated, p 1.31e-6)
- FEM1B: (validated, p 4.69e-4)
- NR1D1: (potential, p 1.78e-4)
- RBM48: (validated, p 9.14e-4)
- MARVELD2: (validated, p 2.86e-5)
- C9orf78: (validated, p 9.57e-4)
- EDNRA: (potential, p 9.23e-4)
- MUL1 (mitochondrial E3 ubiquitin protein ligase 1): (validated, p 2.50e-4)
- KIAA1671: (validated, p 3.39e-5)
- ZNF285 (zinc finger protein 285): (potential, p 1.17e-4)
- PCDHB15 (protocadherin beta 15): (validated, p 4.22e-4)
- GIMAP6: (validated, p 9.43e-4)
- SOX7: (validated, p 1.00e-4)
- RASGRP3: (validated, p 2.37e-6)
- PLPBP: (validated, p 2.04e-4)
- KLF12: (validated, p 5.77e-5)
- C14orf93: (potential, p 2.91e-4)
- EPAS1 (endothelial PAS domain protein 1): (validated, p 1.32e-4)
- CREBBP: (validated, p 7.46e-4)
- PAQR5 (progestin and adipoQ receptor family member 5): (validated, p 5.72e-5)
- ZBTB26: (validated, p 5.32e-4)
- ZNF165: (validated, p 4.02e-6)
- LMO7: (validated, p 4.95e-4)
- ARMCX4: (validated, p 7.99e-4)
- BCL2: (validated, p 2.68e-4)
- KATNAL2: (potential, p 4.45e-4)
- EIF4B: (validated, p 2.06e-5)
- DAAM2: (potential, p 7.78e-4)
- AQP7: (validated, p 2.07e-5)
- TNFRSF10A: (validated, p 1.65e-4)
- CBX7: (validated, p 2.01e-6)
- RPRD2: (validated, p 4.81e-4)
- CDH13: (validated, p 6.97e-5)
- SLC9A8: (validated, p 9.17e-4)
- EVI5: (potential, p 7.21e-4)
- GOT1: (validated, p 3.63e-4)
- LIN54: (validated, p 6.00e-5)
- POPDC2: (validated, p 8.04e-6)
- PRKAB1: (validated, p 1.01e-4)
- SLC10A2: (validated, p 3.01e-5)
- IBA57 (iron-sulfur cluster assembly factor IBA57): (validated, p 1.49e-5)
- GON4L: (validated, p 3.87e-4)
- ZNF836: (validated, p 7.93e-4)
- ZNF704 (zinc finger protein 704): (validated, p 1.54e-4)
- GATM: (validated, p 3.22e-6)
- GATB: (validated, p 2.07e-5)
- DHRS3: (validated, p 2.16e-4)
- PDE5A (phosphodiesterase 5A): (potential, p 6.20e-4)
- MPI: (validated, p 8.20e-4)
- GTF2IRD2: (potential, p 7.03e-5)
- DNMBP: (validated, p 3.17e-4)
- PDE8A: (validated, p 4.70e-4)
- MGST2: (validated, p 3.05e-5)
- TMEM131L: (validated, p 9.27e-5)
- RYBP: (potential, p 3.57e-4)
- KLF9: (validated, p 1.24e-4)
- GSTM2: (potential, p 4.45e-4)
- LINGO1 (leucine rich repeat and Ig domain containing 1): (potential, p 3.55e-4)
- ZBTB4: (validated, p 2.84e-4)
- BBOX1: (validated, p 1.28e-4)
- RUNDC3B: (potential, p 9.71e-4)
- NGFR: (potential, p 3.07e-6)
- DOCK8: (validated, p 8.14e-4)
- ACVR2B: (validated, p 1.93e-5)
- JPH4: (validated, p 2.49e-4)
- GNPDA2: (validated, p 1.55e-4)
- C4orf36 (chromosome 4 open reading frame 36): (potential, p 6.47e-4)
- MLLT6: (potential, p 5.79e-4)
- RPL41 (ribosomal protein L41): (validated, p 5.85e-4)
- TJP2: (validated, p 1.52e-5)
- TGFBR3: (validated, p 9.43e-6)
- TCTA: (validated, p 6.85e-4)
- MEIS1: (validated, p 6.10e-4)
- ZNF316: (potential, p 2.37e-4)
- VPS37B: (potential, p 8.69e-4)
- SUPT6H: (validated, p 5.23e-4)
- TLN2: (validated, p 1.46e-5)
- FBXL4: (validated, p 1.67e-4)
- CCNDBP1: (potential, p 7.95e-4)
- PCCA (propionyl-CoA carboxylase subunit alpha): (validated, p 1.02e-4)
- HRC: (validated, p 3.47e-6)
- PPP1R12B: (validated, p 9.56e-6)
- DENND2C: (potential, p 3.61e-5)
- TINAGL1: (validated, p 7.51e-4)
- CDC14B (cell division cycle 14B): (validated, p 1.80e-4)
- ZNF582: (validated, p 3.30e-4)
- TMEM150C: (validated, p 1.41e-6)
- COX7A1: (validated, p 7.17e-5)
- GFOD2: (validated, p 8.75e-4)
- EBF3: (validated, p 1.11e-4)
- CCDC3: (potential, p 9.32e-4)
- AFAP1L1: (validated, p 3.57e-4)
- CCNI: (validated, p 1.21e-6)
- UMPS: (validated, p 1.55e-5)
- MFSD6: (validated, p 5.34e-4)
- CABLES1: (validated, p 3.72e-5)
- RFX3: (potential, p 2.86e-4)
- HUS1: (validated, p 7.03e-4)
- SH3BP2: (validated, p 4.37e-4)
- TMEM204: (validated, p 1.29e-5)
- PKN2: (validated, p 8.91e-5)
- GAS2: (potential, p 8.42e-4)
- KHNYN: (validated, p 7.43e-5)
- FATE1: (validated, p 1.30e-4)
- CTR9: (validated, p 2.73e-4)
- NRP1: (validated, p 4.70e-4)
- ZNF615: (validated, p 3.07e-5)
- ZNF132: (validated, p 2.36e-4)
- TOB2: (validated, p 5.27e-6)
- MINDY1: (validated, p 4.97e-8)
- ANO3: (validated, p 4.02e-6)
- TMEM37: (validated, p 2.23e-4)
- SLC17A4: (validated, p 7.38e-5)
- VPS4B: (validated, p 8.77e-4)
- FAM168B: (validated, p 3.57e-4)
- HEMK2: (potential, p 9.10e-6)
- ZNF221: (potential, p 1.64e-4)
- DYNC1LI2: (validated, p 7.96e-4)
- IRAG1: (validated, p 2.83e-4)
- MGAT3: (potential, p 6.95e-5)
- HERC1: (validated, p 1.54e-5)
- AFF1: (validated, p 5.19e-4)
- OR51E2: (potential, p 1.29e-4)
- ZNF835: (validated, p 1.52e-4)
- LOC122539214 (Zinc finger protein LOC122539214): (potential, p 1.22e-5)
- S1PR1: (validated, p 6.68e-4)
- BARX2: (validated, p 8.61e-4)
- RLN2: (validated, p 1.26e-5)
- RTTN: (potential, p 5.78e-4)
- MID1 (midline 1): (validated, p 6.22e-4)
- APP: (validated, p 1.85e-5)
- ZNF143: (validated, p 2.57e-4)
- SWAP70: (validated, p 8.08e-5)
- NDEL1: (validated, p 3.88e-4)
- TAF8: (potential, p 8.24e-5)
- APBB1: (validated, p 5.58e-4)
- RXFP1 (relaxin family peptide receptor 1): (validated, p 4.34e-4)
- G3BP2: (validated, p 1.99e-4)
- AMD1: (validated, p 9.66e-4)
- PMEPA1: (potential, p 9.65e-4)
- PPARA: (validated, p 1.63e-5)
- MMUT: (validated, p 1.39e-4)
- MTMR3: (validated, p 4.50e-5)
- FGGY (FGGY carbohydrate kinase domain containing): (validated, p 2.57e-4)
- BBS7: (validated, p 9.71e-4)
- C11orf65: (potential, p 2.81e-4)
- ARHGAP26: (validated, p 4.38e-5)
- NOL7: (validated, p 6.90e-5)
- ZBTB44: (validated, p 3.25e-4)
- RAMP3 (receptor activity modifying protein 3): (validated, p 5.33e-5)
- SNX1 (sorting nexin 1): (validated, p 3.49e-6)
- RGL4: (potential, p 6.68e-4)
- PLAT: (validated, p 7.71e-4)
- NOP9: (validated, p 2.12e-4)
- SH3D19: (validated, p 2.31e-4)
- SOCS2: (validated, p 7.93e-5)
- POLI: (validated, p 4.84e-4)
- TCF7L2: (validated, p 2.72e-5)
- SEC14L1: (validated, p 2.61e-4)
- EPB41L1: (validated, p 3.24e-5)
- MORF4L1: (validated, p 2.71e-4)
- CTSF: (potential, p 2.95e-4)
- MTRF1 (mitochondrial translation release factor 1): (validated, p 7.11e-4)
- MBD2: (validated, p 6.08e-4)
- PINK1: (validated, p 1.30e-4)
- ZNF546: (potential, p 4.33e-4)
- FEZ1: (potential, p 3.56e-4)
- ZNF709: (validated, p 6.93e-4)
- ATL1: (validated, p 2.96e-5)
- TMEM220: (validated, p 4.29e-4)
- RIOK3: (validated, p 3.83e-4)
- SMARCA2: (validated, p 5.48e-4)
- ENSG00000285253: (validated, p 3.62e-5)
- ZNF274: (validated, p 4.46e-4)
- RAPGEF5: (validated, p 1.30e-5)
- MSRA: (potential, p 5.73e-4)
- AQR: (validated, p 1.82e-5)
- HEY1: (validated, p 4.57e-4)
- TRMT10A: (validated, p 4.20e-4)
- AKT3: (validated, p 1.34e-4)
- AKAP9: (validated, p 1.92e-4)
- TBC1D5 (TBC1 domain family member 5): (validated, p 6.01e-4)
- SMURF2: (validated, p 2.66e-4)
- MPZL3: (potential, p 6.09e-4)
- ZNF611: (validated, p 5.28e-4)
- ABCC9: (potential, p 1.68e-4)
- GRK5: (potential, p 6.97e-5)
- FUCA1: (validated, p 9.82e-4)
- ADAMTS4: (potential, p 1.97e-4)
- MFAP1: (validated, p 1.55e-4)
- TCIM: (validated, p 1.55e-4)
- BMPR2: (validated, p 2.41e-4)
- MRPL50 (mitochondrial ribosomal protein L50): (validated, p 8.07e-4)
- REEP5: (validated, p 2.07e-5)
- POU5F1B (POU class 5 homeobox 1B): (potential, p 8.29e-5)
- ZNF808: (potential, p 3.09e-4)
- PBX1: (validated, p 5.97e-5)
- SAP30L: (validated, p 4.85e-5)
- ZNF155: (validated, p 5.57e-4)
- ISCA1: (validated, p 6.15e-4)
- EDNRB: (validated, p 1.07e-4)
- GPBP1: (validated, p 3.64e-4)
- FCN3: (validated, p 1.33e-5)
- NDRG2: (validated, p 1.12e-5)
- PCGF2: (potential, p 5.25e-4)
- PGM2L1: (potential, p 4.81e-4)
- BRD1: (validated, p 6.40e-4)
- SNX29: (validated, p 1.78e-4)
- TIRAP: (validated, p 4.01e-4)
- KLHL27: (validated, p 5.64e-4)
- FBXO7 (F-box protein 7): (validated, p 1.97e-6)
- ESM1: (validated, p 2.83e-4)
- PPM1L: (validated, p 3.86e-4)
- DPP8: (validated, p 4.77e-4)
- DHX15: (validated, p 8.41e-5)
- ZSCAN20: (potential, p 7.03e-4)
- ZBTB40: (validated, p 2.36e-4)
- RALBP1: (validated, p 2.07e-4)
- C1orf50: (validated, p 1.18e-4)
- IVD: (validated, p 1.89e-7)
- NOSTRIN: (validated, p 6.42e-5)
- TIMP3: (validated, p 4.75e-5)
- NOVA2: (validated, p 5.48e-5)
- TP53INP2: (validated, p 5.29e-5)
- BTNL9: (validated, p 1.93e-5)
- OBI1: (validated, p 1.27e-4)
- CWC22: (validated, p 3.44e-4)
- TMEM25: (validated, p 2.95e-5)
- IFNLR1: (validated, p 7.31e-5)
- DYSF: (validated, p 7.59e-4)
- ETS2: (validated, p 5.57e-5)
- AR: (validated, p 9.45e-4)
- ZFYVE9: (validated, p 1.94e-4)
- KIT: (validated, p 6.08e-5)
- IGBP1: (validated, p 6.10e-4)
- SCGB1D2: (validated, p 6.41e-6)
- KDM3B: (validated, p 1.16e-4)
- GABRB3: (validated, p 8.18e-4)
- PBLD: (validated, p 6.10e-4)
- COL13A1: (potential, p 8.39e-4)
- CDHR2: (validated, p 1.23e-4)
- HMGCL: (validated, p 7.20e-4)
- EPC2 (enhancer of polycomb 2): (validated, p 4.55e-4)
- SGCB: (validated, p 4.38e-4)
- BRPF3: (validated, p 6.19e-4)
- AFM: (potential, p 7.22e-4)
- FRMD4A: (validated, p 2.99e-4)
- MRFAP1: (validated, p 1.78e-4)
- DYRK1A: (validated, p 6.51e-4)
- DNALI1: (validated, p 1.14e-4)
- CLCN5: (validated, p 3.80e-4)
- CRBN: (validated, p 1.06e-4)
- STARD8 (StAR related lipid transfer domain containing 8): (validated, p 1.56e-4)
- TRABD2B: (validated, p 6.59e-4)
- ECM2: (validated, p 1.85e-4)
- CENPC: (validated, p 8.88e-5)
- SLAIN2: (validated, p 8.85e-5)
- ZNF667: (potential, p 7.13e-5)
- NRL: (potential, p 6.15e-4)
- CDC37L1: (validated, p 5.71e-4)
- IMPA2: (validated, p 9.85e-5)
- INSR: (validated, p 5.67e-5)
- CAMTA2: (validated, p 6.45e-5)
- RAB11FIP3: (validated, p 4.76e-4)
- RALB: (validated, p 4.89e-5)
- IYD: (potential, p 9.84e-6)
- PEAK1: (validated, p 3.03e-5)
- LRRC4B: (potential, p 2.60e-4)
- CLEC18C: (validated, p 3.71e-5)
- NEIL1: (potential, p 2.41e-4)
- IL17RD: (validated, p 2.17e-5)
- GPRASP2: (validated, p 1.05e-4)
- SLMAP: (validated, p 8.92e-5)
- PTAR1: (validated, p 5.24e-4)
- COQ5: (validated, p 3.98e-4)
- S1PR3: (potential, p 6.05e-4)
- THRA: (validated, p 5.38e-4)
- PCGF5: (validated, p 7.40e-5)
- EIF3F: (potential, p 7.72e-4)
- GHR: (validated, p 1.24e-4)
- WDFY3: (validated, p 2.77e-6)
- EPHX1: (validated, p 6.57e-4)
- UBXN10: (validated, p 9.02e-5)
- TRMT44: (validated, p 8.14e-5)
- PNP: (validated, p 6.02e-4)
- FOXJ2: (potential, p 8.35e-4)
- TFF3: (potential, p 2.11e-5)
- GRIA4: (potential, p 2.35e-4)
- NBR1: (validated, p 3.35e-6)
- NUDT9: (validated, p 4.98e-4)
- ZNF592: (validated, p 4.00e-5)
- ABHD6: (validated, p 4.84e-6)
- A2M: (validated, p 1.68e-4)
- TMEM59: (validated, p 4.39e-4)
- WDR20: (validated, p 7.69e-4)
- ETFDH: (validated, p 5.12e-5)
- CWF19L2: (validated, p 7.30e-5)
- ABHD18: (potential, p 7.17e-4)
- TXNDC16: (validated, p 1.50e-4)
- RBM25: (validated, p 7.55e-4)
- OCIAD1: (validated, p 2.78e-4)
- PRRX1: (potential, p 1.91e-4)
- FAM47E: (validated, p 1.07e-4)
- ZNF483: (potential, p 1.24e-6)
- NKIRAS1: (validated, p 1.15e-4)
- RAPGEF4 (Rap guanine nucleotide exchange factor 4): (validated, p 7.16e-4)
- CACNA1C: (validated, p 4.50e-4)
- ARHGEF17: (validated, p 9.90e-4)
- LIN7A (lin-7 cell polarity scaffold A): (validated, p 2.84e-4)
- YTHDC1: (validated, p 3.06e-6)
- GIPC3: (validated, p 1.48e-6)
- RBM47: (validated, p 2.16e-4)
- ZNF613 (zinc finger protein 613): (validated, p 3.38e-5)
- ARL14EP: (validated, p 2.58e-4)
- GRIK3: (validated, p 4.06e-4)
- ZNF440: (validated, p 7.72e-4)
- VPS11: (validated, p 3.04e-4)
- MDC1: (potential, p 6.14e-4)
- QRFPR: (validated, p 5.16e-4)
- MYO7B: (validated, p 1.01e-4)
- SNTB1: (potential, p 2.43e-4)
- PTPRB: (validated, p 3.59e-5)
- KLHL2: (validated, p 8.59e-4)
- PNRC2: (validated, p 9.49e-5)
- ADRA2B: (validated, p 7.50e-7)
- TFIP11: (validated, p 8.41e-4)
- FBXL17: (validated, p 1.14e-4)
- SLC22A6 (solute carrier family 22 member 6): (validated, p 9.01e-6)
- BTBD8: (potential, p 2.42e-5)
- ITPKB: (validated, p 2.37e-4)
- DOCK9: (validated, p 3.06e-5)
- SRSF5: (validated, p 8.01e-4)
- AOC1: (validated, p 5.42e-4)
- VAPA: (validated, p 8.47e-4)
- PTPRK: (validated, p 9.10e-5)
- FBXO8: (validated, p 1.58e-5)
- SMARCA5: (validated, p 2.05e-4)
- SDCBP2: (validated, p 1.98e-4)
- THAP6: (potential, p 8.65e-4)
- LIN7C: (validated, p 2.35e-4)
- ACAA2: (validated, p 1.98e-4)
- CRY2: (validated, p 2.73e-8)
- ENSG00000283782: (validated, p 4.56e-4)
- FZD8: (potential, p 4.17e-5)
- PMM1: (validated, p 5.87e-4)
- GTF2F1 (general transcription factor IIF subunit 1): (validated, p 9.33e-4)
- CLDN10: (validated, p 2.35e-4)
- ANG: (validated, p 1.49e-5)
- AKAP13: (validated, p 3.37e-4)
- GID8: (validated, p 4.00e-4)
- MSN: (validated, p 6.25e-4)
- KMT2A: (validated, p 1.46e-4)
- KIF13A: (validated, p 7.43e-5)
- THG1L (tRNA-histidine guanylyltransferase 1 like): (validated, p 3.79e-5)
- SLC17A1 (solute carrier family 17 member 1): (validated, p 4.58e-4)
- NCOA7: (validated, p 8.44e-4)
- BBS12: (validated, p 1.44e-5)
- MS4A2: (validated, p 7.02e-5)
- ARID5B: (validated, p 7.96e-4)
- SHISA9 (shisa family member 9): (validated, p 1.18e-5)
- FUT1: (validated, p 3.41e-6)
- CTNND1: (validated, p 8.63e-5)
- STRIP1: (potential, p 4.07e-4)
- CPEB3: (validated, p 3.44e-4)
- GSTA2: (validated, p 1.97e-4)
- AAMDC: (potential, p 8.64e-5)
- HABP4: (validated, p 1.49e-5)
- GLOD4: (validated, p 7.25e-4)
- AASS: (potential, p 9.30e-5)
- HSPA4L: (validated, p 8.64e-4)
- GTF2I: (validated, p 3.48e-4)
- COL4A1: (validated, p 5.69e-4)
- MYCN: (potential, p 1.51e-4)
- HIBCH: (validated, p 4.80e-4)
- B3GALNT1: (validated, p 3.81e-4)
- IGF1R: (validated, p 2.90e-4)
- APOLD1: (validated, p 2.52e-5)
- STX17: (validated, p 5.41e-5)
- MYOM1: (validated, p 2.25e-5)
- ASXL2: (validated, p 5.95e-4)
- ST6GALNAC3: (validated, p 3.31e-4)
- RGS5: (validated, p 4.34e-5)
- CYP4X1: (validated, p 4.74e-5)
- RARB: (validated, p 1.09e-4)
- ZNF578: (potential, p 1.96e-5)
- FRMD3: (validated, p 1.46e-5)
- MACO1: (validated, p 5.67e-4)
- AK7: (potential, p 3.33e-4)
- SLC47A1: (validated, p 8.12e-6)
- RSBN1 (round spermatid basic protein 1): (validated, p 1.25e-5)
- RPL10A: (potential, p 5.89e-4)
- ACSS1: (potential, p 6.16e-5)
- SYT9: (validated, p 8.45e-4)
- ESS2: (potential, p 1.58e-4)
- TERF2: (validated, p 7.99e-4)
- HMCES: (potential, p 8.09e-4)
- ERG: (validated, p 2.10e-4)
- B3GALT9: (validated, p 7.32e-5)
- ZNF445: (potential, p 6.86e-4)
- ZNF507: (validated, p 2.43e-4)
- ASB7: (validated, p 5.07e-4)
- ANKRD50: (validated, p 3.84e-4)
- SYF2: (validated, p 8.20e-4)
- ZBTB43: (potential, p 7.32e-5)
- UNC5CL: (potential, p 6.17e-4)
- MED11 (mediator complex subunit 11): (potential, p 1.22e-4)
- RGL3: (validated, p 4.61e-4)
- ADARB1: (validated, p 3.60e-4)
- TSC1: (validated, p 8.97e-6)
- JCAD: (validated, p 1.28e-4)
- RABGAP1: (validated, p 1.19e-4)
- ARLN: (validated, p 9.32e-4)
- FLT1: (validated, p 3.90e-4)
- DCTN6: (validated, p 3.27e-4)
- MTFMT: (potential, p 2.42e-5)
- SLK: (validated, p 6.34e-5)
- ZNF397: (potential, p 2.97e-4)
- MTUS1: (validated, p 5.05e-4)
- INPP5A: (validated, p 2.59e-5)
- CPM: (validated, p 7.71e-4)
- CBR4: (validated, p 1.15e-4)
- ZNF596: (potential, p 8.41e-4)
- GNE: (validated, p 7.78e-6)
- SMIM2: (validated, p 1.11e-4)
- OIT3: (validated, p 1.41e-6)
- C6orf89: (validated, p 2.78e-4)
- RAB14: (validated, p 4.03e-4)
- ZNF774: (potential, p 9.58e-4)
- ATP1A2: (potential, p 1.95e-4)
- DZIP1: (validated, p 5.28e-4)
- AJAP1: (validated, p 2.15e-5)
- ZSCAN31: (validated, p 6.95e-6)
- CDH8: (potential, p 4.36e-6)
- SERPINB6: (validated, p 2.98e-4)
- MT-ND5: (potential, p 7.10e-4)
- SYNM: (validated, p 1.40e-5)
- DNAJC16: (validated, p 2.64e-4)
- PJA2: (validated, p 4.22e-4)
- SLC10A6: (validated, p 8.45e-5)
- PDCL: (validated, p 2.10e-4)
- NFKB1: (validated, p 2.69e-5)
- GUCY1B1: (validated, p 9.04e-5)
- DCAF8: (validated, p 7.22e-5)
- ZNF250: (validated, p 7.37e-4)
- NEBL (nebulette): (validated, p 1.28e-4)
- TBC1D19: (validated, p 2.04e-6)
- BICRAL: (validated, p 5.97e-5)
- LRRC8A: (validated, p 7.45e-4)
- NOA1 (nitric oxide associated 1): (validated, p 3.96e-4)
- EFNB2: (validated, p 1.12e-4)
- GOLM2: (validated, p 9.05e-4)
- HNRNPA0: (validated, p 3.88e-4)
- USP19: (validated, p 7.39e-4)
- SLC5A12: (validated, p 2.35e-4)
- NCK2: (validated, p 3.34e-5)
- PARM1: (validated, p 7.22e-4)
- PAWR: (potential, p 5.02e-4)
- CREM: (potential, p 8.09e-4)
- HOXA7: (potential, p 6.60e-4)
- DYNC2H1: (validated, p 1.27e-4)
- MPZL2: (validated, p 5.16e-7)
- FBXL16: (validated, p 6.87e-5)
- SLC22A11: (validated, p 6.99e-4)
- ASNSD1: (validated, p 5.85e-4)
- ZNF770: (validated, p 9.10e-5)
- RWDD2A: (potential, p 7.27e-5)
- ESAM (endothelial cell adhesion molecule): (validated, p 1.29e-5)
- IGSF3: (validated, p 7.96e-5)
- YPEL2: (validated, p 4.92e-5)
- ACTR6: (validated, p 9.92e-4)
- SPART: (validated, p 9.88e-4)
- SERGEF: (validated, p 4.70e-4)
- EP300: (validated, p 1.68e-5)
- ZNF793: (potential, p 1.03e-4)
- CD9 (CD9 molecule): (validated, p 3.24e-5)
- ZNF620: (validated, p 8.75e-4)
- CHMP6: (validated, p 8.45e-4)
- DLX5: (potential, p 2.42e-6)
- MAP3K1 (mitogen-activated protein kinase kinase kinase 1): (validated, p 6.14e-5)
- INPP5F: (potential, p 1.06e-4)
- NBPF1 (NBPF member 1): (validated, p 6.73e-4)
- TSR2: (validated, p 5.65e-5)
- EMSY: (validated, p 2.09e-4)
- KIAA0040: (validated, p 3.35e-5)
- TMEM38A (transmembrane protein 38A): (validated, p 2.14e-4)
- TNFRSF10C (TNF receptor superfamily member 10c): (potential, p 3.92e-5)
- ARAP3: (validated, p 9.59e-4)
- KIAA0232: (validated, p 9.39e-4)
- LANCL2: (validated, p 1.84e-4)
- CDKL2: (validated, p 1.76e-4)
- BHMT: (validated, p 2.11e-4)
- ACVRL1: (validated, p 1.63e-4)
- RIPOR3: (validated, p 2.81e-4)
- SLC17A3: (validated, p 1.43e-4)
- TREH: (validated, p 3.74e-4)
- DCP1A: (validated, p 6.29e-5)
- DEGS2: (validated, p 8.06e-4)
- OAZ2: (validated, p 7.96e-5)
- LRRC10B: (potential, p 6.64e-4)
- ARFGAP3: (validated, p 5.50e-4)
- CYP4V2: (validated, p 3.67e-6)
- NCOR1: (validated, p 4.87e-4)
- MRPL46: (validated, p 1.06e-4)
- SAV1: (validated, p 1.27e-5)
- RAB17: (validated, p 8.81e-6)
- ZFP28: (validated, p 2.50e-5)
- KDM5A: (validated, p 5.00e-4)
- SEMA6C: (potential, p 2.30e-4)
- CFAP97: (validated, p 4.13e-4)
- TMED6 (transmembrane p24 trafficking protein 6): (validated, p 1.05e-6)
- PCDH1: (validated, p 2.56e-4)
- KBTBD4 (kelch repeat and BTB domain containing 4): (validated, p 1.85e-4)
- KIF26A: (validated, p 3.82e-4)
- CLK4: (potential, p 9.38e-4)
- DBT: (validated, p 3.36e-5)
- CATIP: (validated, p 7.01e-5)
- SMIM8: (validated, p 3.88e-4)
- ALB: (validated, p 3.74e-4)
- RBMS3 (RNA binding motif single stranded interacting protein 3): (validated, p 9.17e-4)
- CYP2J2: (validated, p 8.16e-7)
- NEDD9: (validated, p 7.24e-5)
- TACC1: (validated, p 1.16e-6)
- CRPPA: (validated, p 7.44e-6)
- MMRN2: (validated, p 1.58e-4)
- IFT172: (validated, p 5.03e-4)
- ZNF426 (zinc finger protein 426): (validated, p 1.91e-4)
- TRAPPC4: (validated, p 2.42e-4)
- MAGI3: (validated, p 8.74e-5)
- ACADL: (validated, p 5.52e-4)
- PPP1R12A: (validated, p 1.94e-4)
- PIGO: (validated, p 9.01e-4)
- DIRAS2 (DIRAS family GTPase 2): (validated, p 1.73e-4)
- OTUD3 (OTU deubiquitinase 3): (potential, p 5.19e-4)
- FOXF1: (validated, p 1.39e-4)
- CCND1: (validated, p 5.97e-4)
- ANGPT1: (validated, p 1.12e-4)
- SLC6A13: (validated, p 3.80e-4)
- EMCN (endomucin): (validated, p 2.19e-5)
- ATE1: (validated, p 7.67e-4)
- PCSK5: (potential, p 6.52e-4)
- HERC3: (validated, p 1.36e-5); (validated, p 1.18e-4)
- CERK (ceramide kinase): (potential, p 8.78e-4)
- PTGR2: (validated, p 6.34e-6)
- SALL1: (validated, p 8.08e-4)
- MOAP1: (validated, p 1.46e-5)
- CCDC171: (potential, p 1.87e-4)
- GAB1: (validated, p 2.19e-6)
- ATP11A: (validated, p 1.22e-4)
- STIM2: (potential, p 7.25e-5)
- ZNF839: (potential, p 5.50e-5)
- MYOM3: (validated, p 2.34e-5)
- SLC25A27: (potential, p 3.92e-4)
- CLDN4: (validated, p 5.05e-5)
- AQP1: (validated, p 1.30e-6)
- SPX (spexin hormone): (validated, p 4.03e-5)
